Organism: Homo sapiens
Source: Harmonizome dataset HMDB Metabolites of Enzymes
Set type: metabolite
Association: protein-metabolite associations by manual literature curation
Measurement: association by literature curation

Genes (34):
- MOGAT2 (monoacylglycerol O-acyltransferase 2)
- LIPE (lipase E, hormone sensitive type)
- LIPA (lipase A, lysosomal acid type)
- CEL (carboxyl ester lipase)
- P4HB (prolyl 4-hydroxylase subunit beta)
- MOGAT1 (monoacylglycerol O-acyltransferase 1)
- APOE (apolipoprotein E)
- DGAT1 (diacylglycerol O-acyltransferase 1)
- CPT1B (carnitine palmitoyltransferase 1B)
- PNPLA4 (patatin like domain 4, phospholipase and triacylglycerol lipase)
- MOGAT3 (monoacylglycerol O-acyltransferase 3)
- APOA1 (apolipoprotein A1)
- DGAT2 (diacylglycerol O-acyltransferase 2)
- CPT2 (carnitine palmitoyltransferase 2)
- LIPG (lipase G, endothelial type)
- LIPC (lipase C, hepatic type)
- APOA4 (apolipoprotein A4)
- PNLIP (pancreatic lipase)
- MTTP (microsomal triglyceride transfer protein)
- CD36 (CD36 molecule (CD36 blood group))
- LIPF (lipase F, gastric type)
- MGLL (monoglyceride lipase)
- APOC3 (apolipoprotein C3)
- CES1 (carboxylesterase 1)
- PNLIPRP1 (pancreatic lipase related protein 1)
- APOA5 (apolipoprotein A5)
- CPT1A (carnitine palmitoyltransferase 1A)
- PLB1 (phospholipase B1)
- CETP (cholesteryl ester transfer protein)
- LPL (lipoprotein lipase)
- SLC27A1 (solute carrier family 27 member 1)
- PNPLA3 (patatin like domain 3, 1-acylglycerol-3-phosphate O-acyltransferase)
- PNLIPRP2 (pancreatic lipase related protein 2 (gene/pseudogene))
- APOB (apolipoprotein B)

Set: TG(22:5(4Z,7Z,10Z,13Z,16Z)/20:3(5Z,8Z,11Z)/22:6(4Z,7Z,10Z,13Z,16Z,19Z))
Link: http://www.hmdb.ca/metabolites/HMDB55011
